# TEAD4 (TEA domain transcription factor 4)

Organism: Homo sapiens
Source: ChEA3 tissue library, colon
Content: genes co-expressed with the factor in samples of this tissue

Co-expressed genes (300):
CCT4, CDCA8, FOXM1, ABCF2, CDCA5, CDCA4, RANGAP1, WDR5, CEP55, KPNA2, DBIL5P, CENPA, STIP1, SLBP, CCT6A, TFDP1, TPX2, CCT7, KIF2C, GTSE1, CDK4, BIRC5, RRP1B, MCM2, AURKA,
TRIP6, KIF4A, CSE1L, SHCBP1, CAD, CKAP2, NOP2, NUP188, PKN3, TOMM34, FTSJ1, DHX33, SNRPB, GEMIN4, CENPO, MCM7, PRC1, BUB1, NCAPG2, NCAPH, CDK2, RAN, PPM1G, CCT2, CDC25A,
ANLN, RACGAP1, DLGAP5, TRAP1, CBX2, CKS2, UHRF1, DDIAS, CCNB1, DHX37, PIMREG, NCAPD2, PA2G4, MCM6, TUBA1B, ELAC2, CDK1, NUSAP1, TSN, CCNA2, MRTO4, SAPCD2, EFTUD2, ARHGAP11A, SLC4A2,
EIF4H, QSOX2, LMNB2, HROB, CDC20, E2F1, SHMT2, RAD54L, CCNF, SSRP1, KIFC1, MCM4, NME1, DBF4, UBTD1, MRGBP, UTP14A, ZC3HC1, ERCC6L, RPA1, ENTR1, PPP5C, ABCE1, ZMYND19, PGBD1,
JAG2, PSMA7, SLC3A2, EPOP, EIF2S1, AEN, NCAPG, ERH, KIF20A, CCT8, POLR3H, NPM1, KIF23, PHF19, PARP1, PSMB7, EIF5A, RAD23B, MTHFD1L, TEDC2, PPAT, SPINDOC, USP5, DDX21, SUPT16H,
MCM3, CKAP2L, XPO5, ETF1, NXN, CDC25C, POP7, COPRS, FANCE, GEMIN5, AURKB, PBK, PLK1, FANCG, FEN1, HMMR, MSANTD3, CDR2L, ORC1, PPP1R14B, PTDSS2, MAD2L1, PSMD11, DEPDC1B, AHCY,
BUB1B, PUS7, GNPDA1, NIFK, PPIA, NAT10, CDC45, WDCP, SSB, RUVBL2, USP13, KMT5A, POC1A, STMN1, POLE3, TKT, IPO5, INCENP, EMC8, TPD52L2, TTC27, RFWD3, BOD1, H2AZ1, SAE1,
CCT3, PAICS, TSR1, SIGMAR1, EIF3I, HMGXB3, MTA2, RPF2, RRP9, RCC1, METAP2, IPO7, SENP3, CBX3, NCAPD3, ATP6V1E2, RRM1, RUMY4, CBFB, KNSTRN, TNFRSF12A, ZNF367, C4orf46, UTP18, UBE2S,
PRMT1, CKAP5, ILF2, TOMM40, MRM2, SKA3, HSPD1, MAD2L2, CDC6, CCT5, ESPL1, YWHAQ, POLD1, LDLRAD3, CAMK2N2, GPC1, JADE3, ATAD3A, CDCA2, TCOF1, NUP93, SLC4A11, PNO1, EIF4G1, KIF11,
YWHAG, TRIP13, EIF4A1, POMGNT2, PRPF4, TSSK5P, EXO1, MAPK12, SET, MSH2, NOC2L, PRMT5, NPM3, UBFD1, TYMS, AMOTL2, ADISSP, TUBG1, TMEM201, THOP1, GRWD1, PFAS, MCMBP, MRM3, TUBB,
TP73, ERCC2, GMPS, MRPL37, ATP5MF-PTCD1, CHAF1A, DHX9, SMPD4, BYSL, YTHDF1, BMAL2, EIF3C, PPP1R8, SMIM13, IPO4, USP39, PSMD3, CHST14, TTK, MOSPD1, NONO, GJA3, RUMY3, PTPA, TCF19,
PTPMT1, NT5DC2, RFC2, CCDC86, BAZ1B, FOXD4, AHSA1, PAQR4, PIGW, UTP4, DDX31, C1QBP, SUV39H1, DHX30, PSMC2, MCIDAS, DUSP14, PARP2, KARS1, NEMP1, FSCN1, COPS3, MEX3D, NUFIP1, TGFBRAP1
